# Cardiac cell, Heart

Organism: Homo sapiens
Source: CellMarker 2.0
Tissue: Heart
Condition: normal

Marker genes (4):
- Actin: experiment (PMID 30730309)
- MYBPC3 (myosin binding protein C3): experiment (PMID 30730309)
- NPPA (natriuretic peptide A): experiment (PMID 35467958)
- TNNT2 (troponin T2, cardiac type): experiment (PMID 31570892)

Papers: Distinct pathological signatures in human cellular models of myotonic dystrophy subtypes. A&A practice 2019 (PMID 30730309) | Allele-specific NKX2-5 binding underlies multiple genetic associations with human electrocardiographic traits. Nature genetics 2019 (PMID 31570892) | Modeling Effects of Immunosuppressive Drugs on Human Hearts Using Induced Pluripotent Stem Cell-Derived Cardiac Organoids and Single-Cell RNA Sequencing. Circulation 2022 (PMID 35467958)
